Oxaliplatin
Homo sapiens, Harmonizome dataset DrugBank Drug Targets

A platinum coordination entity that has formula C6H14N2.C2O4.Pt. (Chemical Entities of Biological Interest Ontology, CHEBI_31941)

Link: http://www.drugbank.ca/drugs/DB00526
Set type: drug
Association: protein-drug associations by manual literature curation
Measurement: association by literature curation

Genes (20):
ABCG2 CYP2E1 CYP1A2 MT2A ABCC2 SLC22A2 ATP7B SLC22A3 MPO ATP7A GSTP1 SLC31A1 SLC22A1 MT1A NQO1 SOD1 GSTM1 CYP1A1 GSTT1 CYP1B1
